# KNS-60

Organism: Homo sapiens
Source: Enrichr library DepMap WG CRISPR Screens Broad CellLines 2019
Set type: genes whose CRISPR knockout reduces the fitness of a cancer cell line
Resource: https://depmap.org/

Genes (372):
ACLY, ACOT12, ACSL3, ACTR3, ACTR5, ADAR, AGBL4, AGO1, AHCYL1, ALG5, ALG6, ALG8, ALX3, ANKRD31, ANKS6, API5, ARHGAP11A, ARHGAP11B, ARHGAP9, ARID1A, ARID2, ARMC5, ARMH1, ARPC2, ASH2L,
ASPM, ATG2A, ATP13A1, ATP1B3, ATP23, ATP5F1A, ATP5PB, ATPAF2, AXL, B3GALT6, B4GALT7, BBLN, BCAN, BCCIP, BET1L, BICDL2, BOLA2, BPTF, BRAT1, BRD2, BRD8, BTAF1, C19orf25, C1orf74, C1QTNF1,
C5orf63, CAMLG, CAPS, CATSPER3, CCDC144A, CCDC144NL, CCDC78, CCL1, CCP110, CD1D, CD2BP2, CEACAM6, CEBPE, CENPP, CEPT1, CERS4, CHD1, CHLSN, CHUK, CIT, CIZ1, CLDN6, CLDN7, CNEP1R1, COG6,
CORO6, CPAMD8, CPT1B, CSDE1, CSH2, CTDNEP1, CYP27B1, DAZAP1, DCANP1, DCPS, DIDO1, DMRTA2, DNM1, DPM1, DPPA5, DPY30, DRG2, DYNLT1, EAF1, EAPP, EEF1E1, EFR3A, EIF3K, ELP4, EMC6,
ENPP7, ESCO2, ESPN, EXOC3L1, EXT1, EXTL3, FAM89B, FEM1A, FGFR1, FIS1, FRS2, FUT6, GABPB1, GABPB2, GANAB, GATAD2A, GET4, GLCE, GLRX3, GPAT2, GPATCH1, GPBP1, GPHRA, GPR137, GPR61,
GPX8, GTF2H2, GTF3C3, H2BC18, H3-3B, HAX1, HES3, HID1, HNRNPA0, HNRNPA1L2, HNRNPCL1, HNRNPD, HS6ST1, HSD11B1L, IFNLR1, IGSF3, IKBKB, ILK, INTS12, IPPK, ITGA4, ITGAV, ITGB3, JPH4, JUN,
KCTD10, KDSR, KHSRP, KIF15, KIF18B, KIF1B, KIF20A, KIF21B, KIF2C, KIFC1, KLF7, KMT2B, KMT2D, KMT5A, KRT6A, KRTCAP2, KXD1, LCE1E, LENG1, LGALS9B, LIMS1, LIN52, LIN54, LLPH, LMNB1,
LRRC15, MACIR, MAD2L1BP, MARCHF5, MCAT, MEAF6, MED24, MED27, MEN1, MGAT1, MINDY2, MOK, MSL1, MTRNR2L1, MXRA7, MYBPHL, MYCBP, MYO15A, MYO9A, NCDN, NDEL1, NFATC2IP, NGDN, NIPSNAP3B, NPIPB5,
NPIPB6, NSRP1, NSUN4, NT5C, NUP58, ODF4, OR2A4, OTOS, OVGP1, OXSM, PABIR1, PAGR1, PALM, PAPSS1, PARN, PAXIP1, PDCD6IP, PDE8B, PDS5A, PEX11B, PFDN4, PGBD2, PGLS, PI4KB, PIERCE1,
PIGH, PIGY, PLEKHN1, PNISR, POGLUT2, POLR1G, POMP, PPHLN1, PRAC1, PRAMEF17, PRKCSH, PRODH, PRODH2, PSPC1, PTDSS1, PTGES2, PTPN1, PTTG1, RAB18, RAB1B, RANBP1, RANBP3, RASL10A, RBX1, RELA,
RER1, REXO2, RFK, RHPN1, RILPL2, RITA1, RMI2, RNF31, RNF41, RPL22L1, RPP25L, RPS10, SACS, SAP130, SCPEP1, SDF2L1, SERF2, SERINC4, SGPP1, SHISAL2B, SHOC2, SLBP, SLC13A2, SLC25A48, SLC35B2,
SLC35G6, SLC68A1, SMG8, SMIM7, SNRPB2, SNX22, SOCS3, SOX10, SP2, SP3, SP5, SPAG5, SPDYE1, SPRING1, SPTAN1, SPTSSA, SREBF1, SSB, ST13, STK11, SUCO, SUDS3, SUPT3H, SYNGR1, SYT5,
TAF1A, TAF6L, TAL1, TBC1D10A, TBC1D28, TBP, TEAD3, TEFM, TENT4A, TEPSIN, TEX101, THOP1, TIGD1, TLCD1, TM2D1, TM7SF2, TM9SF2, TMED10, TMEM127, TMEM147, TMEM165, TMEM240, TMEM242, TMEM82, TMT1A,
TNFRSF12A, TNRC6B, TNXB, TOM1, TPH2, TRAF2, TRIM37, TRIM49C, TRIO, TRIR, TTYH2, TUBD1, TVP23C, TWF1, TXNDC17, UBE2C, UBE2O, UBE2S, UBE3D, UBIAD1, UCHL5, UFSP2, UGP2, USP19, UTP6,
VCL, VKORC1L1, VPS4A, VPS54, VPS72, VTI1B, WBP4, WDR38, WDR83, WHAMM, WWTR1, YPEL1, YPEL3, YWHAZ, ZBTB7A, ZC3H11A, ZC3HC1, ZKSCAN5, ZNF367, ZNF511, ZNF629, ZNRD2
